# ZNF512 (zinc finger protein 512)

Organism: Homo sapiens
Source: ChEA3 tissue library, heart
Content: genes co-expressed with the factor in samples of this tissue

Co-expressed genes (300):
VPS11 SMURF2P1 AC009120.3 TEX21P RPSAP41 GLUD1P2 AC016582.2 ACMSD GOLGA8M PRSS51 RP11-795F19.5 RP11-403I13.4 DPYS MEI4 RP11-885B4.2 PKD1L3 F11 FAM91A3P OR5BK1P OR2A1 DMBT1 HCG27 RP11-553K23.2 HCG22 RP11-84A14.6
ULK4P2 KRT13 RBBP4P2 TAT RP11-495P10.10 WEE2 YTHDF3 KIZ RP11-382B18.5 CTD-2547E10.6 SAA4 UGT1A6 KRT4 DEFB109D PGBD4P3 ACOT6 ALDH3B2 RP11-343C2.9 FAM25A DEFB109B RP11-204M4.2 RP3-465N24.5 RP11-50E11.2 XX-FW81066F1.2 UGT2B7
RP11-403P17.5 RP11-262H14.11 SMIM2 FAM238A CTD-2285G11.1 RP11-506K19.1 PPP1R2P1 ZNF883 SPDYE18 BMS1P21 INHCAP SAA2-SAA4 RP11-213G2.1 OR7E126P RNASE3 XXBAC-BPG181B23.6 SEPTIN14P19 RP4-614O4.11 C4BPA ANKRD18DP HSFY2 MT1DP CTC-295J13.3 BMS1P7 CH17-385C13.2
C3orf85 PPP1R42 RPL23AP34 PFN1P3 BP-2171C21.2 SNX18P26 AC090958.5 SCEL RP11-69H7.2 KRT6C ZNF705A ULK4P3 LY6D AC000095.12 BMS1P3 CDR1 MIPEPP3 CEP164P1 RPS21P4 CCDC179 SPTLC1P1 GPR79P ACSM4 CH17-478G19.2 RP11-475I24.9
ENPP7P4 HMGB1P35 SUGT1P3 NUPR2 RP11-343C2.7 IL36RN AKR1C8 RP11-23J9.6 RNF186 RP11-407P15.1 MUC22 MGAM2 RP11-346J10.2 HLA-J NR2E3 AGAP10P AP002884.2 ACKR5 SIGLEC22P TMEM238L RP11-17M15.2 ULK4P1 RP11-551L14.8 CALHM6 PLGLB2
FAM187B2P DRC11L RP13-33H18.1 ATP13A5 SRD5A2 CCDC196 SCGB1A1 ENO4 OR52H2P AC144568.4 HNRNPA1P7 ERLEC1P1 OR6U2P RP11-73B2.6 KRT6A C20orf204 GHRL SFTA3 CYP4F2 AC004381.8 RP11-1221G12.2 UGT2B10 RP3-511B24.5 MUC5B LINC00674
LGALS17A RP11-353N4.5 RP5-937E21.8 FAM3D AP005242.1 GJA9 RP11-392E22.5 NUP210P3 RP11-403I13.9 ERICH6 FXYD2 OR8T1P RP11-1036E20.7 TMED6 PFN1P4 LRCOL1 PDZK1P1 AGAP13P AC213203.1 TRDC FAM25BP TEX12 DPPA2P4 RP11-848G14.2 SCAMP1
RP11-206L10.8 ESRRAP2 AC010642.2 GCSHP3 BMS1P22 CTD-2313N18.7 UGT2A3 SYNJ2BP-COX16 NUS1P2 AQP2 OFD1P6Y CCDC192 RP11-274B21.13 RP4-803A2.2 SLC25A24P1 RP11-295P9.13 ACSM5P1 RP11-211N8.3 RP11-131M6.1 MKRN3 TRGV1 BMS1P4 PDE4DIPP4 SPINK7 PARP4P3
LRTM3 TRGV2 TRIM26BP CFAP47 STRIP1 AC018804.6 HNRNPCP2 KRT5 RP11-369J21.13 ST3GAL1P1 RP11-690I21.3 RP11-106M3.2 RP11-141C7.5 RP11-15B24.3 RPL23AP87 TMEM61 AC010731.4 TP53TG3 RP11-508N22.9 ZNF550 EEF1DP2 PFN1P6 AC018735.1 MRPL35P3 RPS4XP16
GS1-259H13.13 ZP3RP TAS2R12P AC243587.1 HMGN2P5 GS1-114I9.3 FTCDNL1 CYP4A26P SUGT1P1 ZBTB32 AC130709.1 KRT6B REP15 RP11-123K3.4 CYP2G1P IGKJ2 DFFBP1 MRPS31P4 HNRNPCP3 TPBGL AC007389.1 ZBTB45P1 C1QTNF9B RNASE2 PPIEL
ATE1OSP HSD17B13 ZNF839P1 AC131097.4 MISFA TSGA13 RP11-6L6.2 AF011889.5 AC005779.2 ADAM20P1 AC010547.9 PPP1R2P10 GUCY2C PTP4A1P6 ENDOU KRTAP5-2 RASA4DP RP11-145E5.5 OR4N2 RP11-848P1.9 LRRC37A11P AC027682.1 BMS1P12 PA2G4P4 KLRA1P
MS4A15 RP11-402G3.5 ZNF705EP REG3G TPTE2P6 RP1 CD48 MBL1P RP11-497H16.7 RP11-6B6.3 RP11-834C11.7 OR2A42 ANTXRL DEFB109A H2BP1 KCNE2 NPM1P23 RP11-755J8.1 CSAG2 CASP8AP2 RP11-27I1.4 PPP1R2 ANKRD20A11P HMGN2P27 RP3-369A17.2
